Organism: Mus musculus
Source: Alliance of Genome Resources curated wild-type expression
Aspect: anatomical structure

Genes expressed here (1):
- Hoxb6 (homeobox B6): (TS19, RNA in situ) PMID:8104549

Structure: S2 vertebral pre-cartilage condensation
Identifier: EMAPA:19357
Parent terms: part of sacral vertebral pre-cartilage condensation
